Organism: Arabidopsis thaliana
Source: Gene Ontology annotations
Aspect: molecular function
Evidence codes: IBA biological aspect of ancestor

Genes annotated directly: enables, IBA (6):
- AT1G12340 (Cornichon family protein)
- AT1G12390 (Cornichon family protein)
- AT1G62880 (Cornichon family protein)
- AT3G12180 (Cornichon family protein)
- AT4G12090 (Cornichon family protein)
- NBR1 (ubiquitin-associated (UBA)/TS-N domain-containing protein / octicosapeptide/Phox/Bemp1 (PB1) domain-containing protein)

Further genes annotated to more specific terms (1):
VSR1

GO term: cargo receptor activity
Binding specifically to a substance (cargo) to deliver it to a transport vesicle. Cargo receptors span membranes (for instance the plasma membrane or the endoplasmic reticulum membrane), binding simultaneously to cargo molecules and coat adaptors, to efficiently recruit the cargo molecules to nascent vesicles.
Identifier: GO:0038024
Parent terms: is a molecular_function
Child terms with annotated genes: vacuolar sorting signal receptor activity (1)
